MP:0004229 abnormal embryonic erythropoiesis
Mus musculus, Enrichr library MGI Mammalian Phenotype 2017

Set type: genes associated with a phenotype

Genes (27):
- Adar (adenosine deaminase, RNA-specific)
- Alas2 (aminolevulinic acid synthase 2, erythroid)
- Arid3a (AT-rich interaction domain 3A)
- Brd1 (bromodomain containing 1)
- Cdx1 (caudal type homeobox 1)
- Cdx4 (caudal type homeobox 4)
- Ebp (EBP cholestenol delta-isomerase)
- Elp1 (elongator complex protein 1)
- Erg (ETS transcription factor)
- Etv2 (ets variant 2)
- Fen1 (flap structure specific endonuclease 1)
- Gata1 (GATA binding protein 1)
- Gfi1b (growth factor independent 1B)
- Irf2bp2 (interferon regulatory factor 2 binding protein 2)
- Jak2 (Janus kinase 2)
- Ldb1 (LIM domain binding 1)
- Med24 (mediator complex subunit 24)
- Myb (Myb proto-oncogene, transcription factor)
- Myc (Myc proto-oncogene, bHLH transcription factor)
- Pofut2 (protein O-fucosyltransferase 2)
- Rcor1 (REST corepressor 1)
- Rpl38 (ribosomal protein L38)
- Socs3 (suppressor of cytokine signaling 3)
- Tal1 (T cell acute lymphocytic leukemia 1)
- Tfrc (transferrin receptor)
- Tgfb1 (transforming growth factor, beta 1)
- Zfp36l1 (zinc finger protein 36, C3H type-like 1)
